# superficial cell of ureter urothelium, ureter

Organism: Homo sapiens
Source: Human Reference Atlas ASCT+B tables
Organ: ureter

Gene markers (3):
- UPK1A (uroplakin 1A)
- UPK1B (uroplakin 1B)
- UPK3A (uroplakin 3A)

Located in: urothelium of ureter
